Organism: Homo sapiens
Source: Rat Genome Database disease ontology annotations
Evidence codes: IAGP association of genotype and phenotype

Genes annotated directly (1):
- NECAP1 (NECAP endocytosis associated 1): IAGP from ClinVar; IAGP from OMIM; IAGP from ClinVar PMID:17576681; 3 more

Disease: developmental and epileptic encephalopathy 21
A developmental and epileptic encephalopathy characterized by onset in the first months of life by intractable seizures and severely impaired psychomotor development that has material basis in homozygous or compound heterozygous mutation in the NECAP1 gene on chromosome 12p13.
Identifier: DOID:0080443
Synonyms: DEE21; early infantile epileptic encephalopathy 21; EIEE21; NECAP1-RELATED DISORDER
Parent terms: is a early infantile epileptic encephalopathy; is a autosomal recessive disease; is a developmental and epileptic encephalopathy
